pseudohyperaldosteronism type 2
Homo sapiens, GenCC gene-disease validity submissions

Identifier: MONDO:0011517

Genes (1):
- NR3C2 (nuclear receptor subfamily 3 group C member 2): limited (autosomal dominant, ClinGen) PMID:10884226 PMID:15358279; limited (unknown, Labcorp Genetics (formerly Invitae)) PMID:10884226 PMID:20855654
